Organism: Homo sapiens
Source: DSigDB
Evidence: ChEMBL activity

Targets (6):
- ALDH1A1 (aldehyde dehydrogenase 1 family member A1): Potency 15848.9 nM; Potency 5011.9 nM
- CYP2C19 (cytochrome P450 family 2 subfamily C member 19): Potency 25118.9 nM
- CYP2C9 (cytochrome P450 family 2 subfamily C member 9): Potency 12589.3 nM
- CYP3A4 (cytochrome P450 family 3 subfamily A member 4): AC50 7943.28 nM; Potency 7943.3 nM
- NFKB1 (nuclear factor kappa B subunit 1): Potency 12589.3 nM
- TSHR (thyroid stimulating hormone receptor): Potency 25118.9 nM; Potency 15848.9 nM

Compound: SB 222200
